# beta-galactoside alpha-2,6-sialyltransferase activity

Organism: Xenopus laevis
Source: Gene Ontology annotations
Aspect: molecular function
Evidence codes: IEA electronic annotation

Catalysis of the reaction: CMP-N-acetylneuraminate + beta-D-galactoside = N-acetyl-alpha-neuraminyl-(2->6)-beta-D-galactosyl derivative + CMP + H+.

Genes annotated directly: enables, IEA (4):
- st6gal1.L (ST6 beta-galactosamide alpha-2,6-sialyltranferase 1 L homeolog)
- st6gal1.S (ST6 beta-galactosamide alpha-2,6-sialyltranferase 1 S homeolog)
- st6gal2.L (ST6 beta-galactosamide alpha-2,6-sialyltranferase 2 L homeolog)
- st6gal2.S (ST6 beta-galactosamide alpha-2,6-sialyltranferase 2 S homeolog)

Identifier: GO:0003835
Synonyms: beta-galactosamide alpha-2,6-sialyltransferase activity; beta-galactoside alpha-(2,6)-sialyltransferase
Parent terms: is a sialyltransferase activity
